Gene list: negative regulation of leukocyte proliferation
Species: Homo sapiens
Database: Harmonizome dataset GO Biological Process Annotations 2015
Description: Any process that stops, prevents, or reduces the frequency, rate or extent of leukocyte proliferation. (Gene Ontology, GO_0070664)
Link: http://amigo.geneontology.org/amigo/term/GO:0070664
Set type: biological process

Genes (53):
- CTLA4 (cytotoxic T-lymphocyte associated protein 4)
- TGFB1 (transforming growth factor beta 1)
- TNFRSF21 (TNF receptor superfamily member 21)
- LRRC32 (leucine rich repeat containing 32)
- ERBB2 (erb-b2 receptor tyrosine kinase 2)
- SHH (sonic hedgehog signaling molecule)
- TNFAIP3 (TNF alpha induced protein 3)
- IHH (Indian hedgehog signaling molecule)
- VSIR (V-set immunoregulatory receptor)
- GAL (galanin and GMAP prepropeptide)
- SCGB1A1 (secretoglobin family 1A member 1)
- VSIG4 (V-set and immunoglobulin domain containing 4)
- PELI1 (pellino E3 ubiquitin protein ligase 1)
- GSTP1 (glutathione S-transferase pi 1)
- IL2RA (interleukin 2 receptor subunit alpha)
- XCL1 (X-C motif chemokine ligand 1)
- CEBPB (CCAAT enhancer binding protein beta)
- PDE5A (phosphodiesterase 5A)
- NDFIP1 (Nedd4 family interacting protein 1)
- PTPN6 (protein tyrosine phosphatase non-receptor type 6)
- ATM (ATM serine/threonine kinase)
- BMP4 (bone morphogenetic protein 4)
- TNFRSF14 (TNF receptor superfamily member 14)
- ITCH (itchy E3 ubiquitin protein ligase)
- LYN (LYN proto-oncogene, Src family tyrosine kinase)
- LST1 (leukocyte specific transcript 1)
- CASP3 (caspase 3)
- BTLA (B and T lymphocyte associated)
- PDCD1LG2 (programmed cell death 1 ligand 2)
- RC3H1 (ring finger and CCCH-type domains 1)
- CBLB (Cbl proto-oncogene B)
- HLA-G (major histocompatibility complex, class I, G)
- TNFRSF13B (TNF receptor superfamily member 13B)
- IL10 (interleukin 10)
- GLMN (glomulin)
- SFTPD (surfactant protein D)
- GREM1 (gremlin 1, DAN family BMP antagonist)
- IL20RB (interleukin 20 receptor subunit beta)
- DLG1 (discs large MAGUK scaffold protein 1)
- FOXJ1 (forkhead box J1)
- PRDM1 (PR/SET domain 1)
- FOXP3 (forkhead box P3)
- IL2 (interleukin 2)
- PAWR (pro-apoptotic WT1 regulator)
- BTN2A2 (butyrophilin subfamily 2 member A2)
- CD276 (CD276 molecule)
- SOX11 (SRY-box transcription factor 11)
- CD274 (CD274 molecule)
- MNDA (myeloid cell nuclear differentiation antigen)
- IDO1 (indoleamine 2,3-dioxygenase 1)
- PRNP (prion protein (Kanno blood group))
- LILRB1 (leukocyte immunoglobulin like receptor B1)
- CD300A (CD300a molecule)
